Gene-disease associations from all sources, text mining included, DisGeNET
Organism: Homo sapiens

Paralysis of diaphragm: IGHMBP2, TPI1
Paralysis radial: C4BPA, PRNP, PRDX2, ABCB6, CARD14
Paralysis, Spinal, Quadriplegic: PMP22, TBCD
Paralysis, Unilateral, Vocal Cord: POLA1
Paralytic Ileus: CLMP, FAH, HMBS, C12orf65
Paralytic rabies: THBS1
Paralytic strabismus: CHN1, TUBB3
Paralytic stroke: COL4A1, FLVCR1
Paramyotonia Congenita Without Cold Paralysis: SCN4A
Paranasal Sinus Neoplasms: FGF23
Paranasal sinus hypoplasia: AMER1
Paranasal sinus teratocarcinosarcoma (type): INSM1
Paraneoplastic Cerebellar Degeneration, Anti-Yo-Associated: ERBB2
Paraneoplastic Opsoclonus-Myoclonus Ataxia: POMC, NOVA1, NOVA2, CEBPD
Paraneoplastic Polyneuropathy: CNTNAP1, DPYSL5
Paraneoplastic Syndromes, Ocular: HSPA8
Paraneoplastic dermatomyositis: MORC3
Paraneoplastic encephalitis: ROCK2
Paraneoplastic myositis: TRIM33
Paraneoplastic optic neuropathy: DPYSL5, PCAT2
Paraneoplastic retinopathy: TRPM1
Paranoid delusion: LIFR
Paraparesis, Chronic Progressive: ATF7IP
Paraplegia, Ataxic: SPG7
Paraplegia, Cerebral: SPG7
Paraplegia, Flaccid: SPG7
Paraplegia, Spinal: SPG7
Paraquat lung: SMAD7, SKIL
Paraseptal emphysema: MMP9, TGFB1, TNF, COPD
Parastomal hernia: ALB, COL1A1, MMP2, MMP9, TIMP1
Parastremmatic dwarfism: TRPV4
Parasympathetic paraganglioma: SDHA, SDHD
Parasympathomimetic Disorders: ACHE, TOR2A
Parathormone-independent increased renal tubular calcium reabsorption: AP2S1, GNA11
Parathyroid Adenoma, Familial: CDC73
Parathyroid hormone-related peptide-secreting tumor: PTH
Parathyroid hypoplasia: GATA3, TBX1, SEMA3E, CHD7
Paratracheal lymphadenopathy: ACE
Paratubal Cyst: STK11
Paratyphoid Fever: CRP, PRKN, ABCB1, PACRG
